# TG(18:1(9Z)/18:4(6Z,9Z,12Z,15Z)/20:1(11Z))

Organism: Homo sapiens
Source: Harmonizome dataset HMDB Metabolites of Enzymes
Set type: metabolite
Association: protein-metabolite associations by manual literature curation
Measurement: association by literature curation

Genes (34):
APOA1, APOA4, APOA5, APOB, APOC3, APOE, CD36, CEL, CES1, CETP, CPT1A, CPT1B, CPT2, DGAT1, DGAT2, LIPA, LIPC, LIPE, LIPF, LIPG, LPL, MGLL, MOGAT1, MOGAT2, MOGAT3,
MTTP, P4HB, PLB1, PNLIP, PNLIPRP1, PNLIPRP2, PNPLA3, PNPLA4, SLC27A1

Link: http://www.hmdb.ca/metabolites/HMDB50182
